Organism: Canis lupus familiaris
Source: Gene Ontology annotations
Aspect: biological process
Evidence codes: IEA electronic annotation

Genes annotated directly (1):
- AP2M1 (adaptor related protein complex 2 subunit mu 1): involved in, IEA

Further genes annotated to more specific terms (2):
- ALS2 (alsin Rho guanine nucleotide exchange factor ALS2)
- RAB5A (RAB5A, member RAS oncogene family)

GO term: regulation of vesicle size
Any process that modulates the size of a vesicle.
Identifier: GO:0097494
Parent terms: is a regulation of cellular component size
Child terms with annotated genes: regulation of endosome size (2)
